GO term: proton-transporting ATP synthase complex assembly
Species: Homo sapiens
Database: Gene Ontology annotations
Description: The aggregation, arrangement and bonding together of a proton-transporting ATP synthase (also known as F-type ATPase), a two-sector ATPase found in the inner membrane of mitochondria and chloroplasts, and in bacterial plasma membranes.
Identifier: GO:0043461
Synonyms: F-type ATPase complex assembly
Parent terms: is a proton-transporting two-sector ATPase complex assembly
Child terms with annotated genes: mitochondrial proton-transporting ATP synthase complex assembly (8)
Aspect: biological process
Evidence codes: IEA electronic annotation; NAS non-traceable author statement

Genes annotated directly (1):
- ATPAF2 (ATP synthase mitochondrial F1 complex assembly factor 2): involved in, NAS PMID:14757859; IEA

Further genes annotated to more specific terms (7):
- ATP5F1D (ATP synthase F1 subunit delta)
- ATPAF1 (ATP synthase mitochondrial F1 complex assembly factor 1)
- TMEM70 (transmembrane protein 70)
- OXA1L (OXA1L mitochondrial inner membrane insertase)
- FMC1 (formation of mitochondrial complex V assembly factor 1)
- ATP23 (ATP23 metallopeptidase and ATP synthase assembly factor homolog)
- TMEM242 (transmembrane protein 242)
